# positive regulation of muscle atrophy (GO:0014737)

Organism: Homo sapiens
Source: miEAA, GO Annotations indirect mature

microRNAs (64):
hsa-miR-3622b-3p, hsa-miR-4275, hsa-miR-6727-3p, hsa-miR-335-5p, hsa-miR-6828-5p, hsa-miR-96-5p, hsa-miR-142-5p, hsa-miR-9-5p, hsa-miR-4786-3p, hsa-miR-590-5p, hsa-miR-26b-5p, hsa-miR-6882-5p, hsa-miR-621, hsa-miR-4722-3p, hsa-miR-525-5p, hsa-miR-3622a-3p, hsa-miR-223-3p, hsa-miR-5590-3p, hsa-miR-21-5p, hsa-miR-221-3p, hsa-miR-4328, hsa-miR-23a-5p, hsa-miR-6069, hsa-miR-155-5p, hsa-miR-4795-5p,
hsa-miR-6079, hsa-miR-1228-3p, hsa-miR-6506-5p, hsa-miR-548av-3p, hsa-miR-4714-3p, hsa-miR-6747-3p, hsa-miR-126-3p, hsa-miR-217-5p, hsa-miR-31-5p, hsa-miR-23a-3p, hsa-miR-26a-5p, hsa-miR-5089-5p, hsa-miR-665, hsa-miR-126-5p, hsa-miR-30c-5p, hsa-miR-1976, hsa-miR-744-5p, hsa-miR-23b-5p, hsa-miR-4795-3p, hsa-miR-1179, hsa-let-7c-5p, hsa-miR-498-5p, hsa-miR-100-3p, hsa-miR-520a-5p, hsa-miR-548c-3p,
hsa-miR-197-3p, hsa-miR-93-5p, hsa-miR-340-5p, hsa-miR-222-3p, hsa-miR-671-5p, hsa-miR-4279, hsa-miR-29a-3p, hsa-miR-615-3p, hsa-miR-619-5p, hsa-miR-3927-5p, hsa-miR-6832-3p, hsa-miR-182-5p, hsa-miR-592, hsa-miR-218-5p
